Chorioamnionitis
Homo sapiens, Enrichr library DisGeNET

Set type: genes associated with a disease
Resource: https://www.disgenet.org

Genes (14):
ADAM17, ADM, ADRB3, ANXA2, BMP2, CYP1A1, DEFB103B, GSTT1, IL1A, IL6, LTA, TLR2, TLR4, TNF
